carboxyl- or carbamoyltransferase activity
Dictyostelium discoideum, Gene Ontology annotations

Catalysis of the transfer of a carboxyl- or carbamoyl group from one compound (donor) to another (acceptor).

Identifier: GO:0016743
Synonyms: carboxyl- and carbamoyltransferase activity
Parent terms: is a transferase activity, transferring one-carbon groups
Child terms with annotated genes: aspartate carbamoyltransferase activity (1)
Aspect: molecular function
Evidence codes: IEA electronic annotation

Genes annotated directly (1):
- pyr1-3 (aspartate carbamoyltransferase): enables, IEA
